Organism: Homo sapiens
Source: CellMarker 2.0
Tissue: Airway epithelium
Condition: normal

Marker genes (2):
- FOXJ1 (forkhead box J1): review (PMID 33442032)
- MUC5AC (mucin 5AC, oligomeric mucus/gel-forming): review (PMID 33442032)

Cell type: Mucous-ciliated cell, Airway epithelium
Papers: Regulation of immune responses by the airway epithelial cell landscape. Nature reviews. Immunology 2021 (PMID 33442032)
